Organism: Homo sapiens
Source: Harmonizome dataset GeneRIF Biological Term Annotations
Set type: biological term
Association: gene-biological term associations from literature-supported statements describing functions of genes
Measurement: association by literature curation

Genes (15):
- AGO2 (argonaute RISC catalytic component 2)
- BRIP1 (BRCA1 interacting DNA helicase 1)
- EPAS1 (endothelial PAS domain protein 1)
- HIF1A (hypoxia inducible factor 1 subunit alpha)
- LDLR (low density lipoprotein receptor)
- LMNA (lamin A/C)
- MIR130A (microRNA 130a)
- MIR30C1 (microRNA 30c-1)
- MSR1 (macrophage scavenger receptor 1)
- PDCD1 (programmed cell death 1)
- POU2F1 (POU class 2 homeobox 1)
- PTPN6 (protein tyrosine phosphatase non-receptor type 6)
- RAF1 (Raf-1 proto-oncogene, serine/threonine kinase)
- SOCS1 (suppressor of cytokine signaling 1)
- SREBF2 (sterol regulatory element binding transcription factor 2)

Set: dysregulating
